Organism: Mus musculus
Source: MSigDB 2026.2.Mm, Mammalian Phenotype Ontology

Members (8):
Ext2 Mecom Mitf Cibar1 Ift140 Ids Enpp1 Phex

Gene list: MP_EXOSTOSIS
a projection of bone, sometimes a benign tumor (osteochondroma), that is capped by cartilage and arises from a bone that develops from cartilage; these usually arise on the joints of bones and are most commonly found on ribs, and also the ankles, knees, shoulders, elbows and hips
Exact source: MP:0009877
